Organism: Homo sapiens
Source: Harmonizome dataset Kinase Library Serine Threonine Kinome Atlas
Set type: kinase
Association: substrate-kinase associations from high-thorughput phosphoproteomics data
Measurement: protein phosphorylation by PSPA

Genes (100):
FSCN1, N4BP1, EGFR, MED29, KHDRBS1, PHRF1, ERBB2, ERBB4, AFDN, DAP, PAK6, CYP2E1, KIAA1671, PKP1, EPS8, IRS1, HAUS8, H3C13, SCN5A, RAF1, TTN, PRKAB1, LRCH1, REPS1, UNK,
SYK, WDR62, KCNQ2, KCNQ3, MYH2, MYH1, ZC3HAV1, PARVB, PI4KA, SUCLG1, GIPC1, ZNF608, FRMD4B, ZNF687, SNRK, GSE1, MYH13, SLAMF6, MOB3A, SLC12A2, MTSS1, ARHGAP17, FOXK1, ASIC2, ACAP1,
ADAM10, SLC4A1, MOB1A, MOB1B, LRP6, INF2, PHLPP1, PRAG1, BUB1, DOCK10, POF1B, RBM25, FRYL, YBX3, ADCY2, KCNA5, ABLIM1, DHRS11, TPD52L2, NHSL3, ZFHX3, CYTH2, EIF4EBP1, H1-2, MAP3K11,
NOP2, EIF4EBP2, PPIP5K1, CD36, CSNK2B, MAP3K9, UBASH3B, MYO1G, TERF1, DBNL, TBC1D5, PRC1, BRAF, CCNY, H3-3B, CAVIN3, CYBA, HSF4, HSPB8, PIP4K2A, H3C7, BLVRA, H3-4, CGN, PYM1

Gene set: MAP3K15
mitogen-activated protein kinase kinase kinase 15. The protein encoded by this gene is a member of the mitogen-activated protein kinase (MAPK) family. These family members function in a protein kinase signal transduction cascade, where an activated MAPK kinase kinase (MAP3K) phosphorylates and activates a specific MAPK kinase (MAP2K), which then activates a specific MAPK. This MAP3K protein plays an essential role in apoptotic cell death triggered by cellular stresses. [provided by RefSeq, Jul 2010] (NCBI Entrez Gene Database, 389840)
